# embryonic organ development

Organism: Sus scrofa
Source: Gene Ontology annotations
Aspect: biological process
Evidence codes: IBA biological aspect of ancestor; IEA electronic annotation

Development, taking place during the embryonic phase, of a tissue or tissues that work together to perform a specific function or functions. Development pertains to the process whose specific outcome is the progression of a structure over time, from its formation to the mature structure. Organs are commonly observed as visibly distinct structures, but may also exist as loosely associated clusters of cells that work together to perform a specific function or functions.

Genes annotated directly: involved in, IBA (8):
- PBX4 (PBX homeobox 4)
- PBX2 (PBX homeobox 2)
- TEAD3 (TEA domain transcription factor 3)
- PBX1 (PBX homeobox 1)
- GATA3 (GATA binding protein 3)
- TEAD4 (TEA domain transcription factor 4)
- ERCC3 (ERCC excision repair 3, TFIIH core complex helicase subunit)
- TEAD2 (TEA domain transcription factor 2)

Genes annotated directly: involved in, IEA (8):
CTNNB1, GDNF, HOXB7, HOXD4, HSD17B7, PDGFRB, PKD2, UTP25

Further genes annotated to more specific terms (143):
MFAP5, EDNRA, FOXL2, MEF2C, IGF2, SIX3, HOXA1, BMP7, CLRN2, EIF4A3, LOC106505595, HES1, TIFAB, TAL1, SMO, TCF21, PITX2, HOXB3, TH, MESP1, ALDH1A3, E2F8, EN1, ID3, HOXD3,
TNF, TFEB, SPARC, SIX2, E2F7, DLL1, DNAAF1, WHRN, TBC1D23, LMO2, KMT2A, FOXH1, DVL1, LRIG1, PKD1, FOXF1, NEUROG1, BLOC1S2, GATA4, MYO6, NEUROD1, NOTCH1, TGFB2, TGFB1, TAF10,
HIPK1, NECTIN1, PRICKLE1, IRX5, GCM1, ENG, SOX17, PLS1, EPHB2, POU3F4, FBN1, HOXC4, STRA6, SOD1, HOXA3, ALX1, ZFPM1, EDN1, KITLG, TBX4, HOXC9, VANGL2, CHD7, HOXB9, TBX20,
LRIG3, RARB, OTOP1, FOXF2, PLK4, KDR, PPIL1, PPP1R35, EYA1, RARRES2, KCNQ1, NIPBL, ATF4, CDC42, CXCL8, DVL2, NOG, RPL10, MTHFD1L, ECE1, HOXA9, DSCAML1, APLNR, FGFR2, PROX1,
SOX11, HOXA4, FLT3LG, LHX1, CHRD, ID2, HOXD9, TWIST1, GGNBP2, PDGFRA, HOXA11, CCDC40, PKDCC, EN2, HOXB4, WNT1, NKX2-6, SLC44A4, KIT, PLXNA4, MYO3B, HIPK2, ASB2, TTC39C, TMED2,
NPHP3, IHH, HEY2, GSC, SOBP, CRB2, HOXD11, SOX9, CDC40, FBN2, RNF112, MFAP2, DYNC2I1, PHACTR4, OSR1, HOXC11, RBP4, EFEMP1

Identifier: GO:0048568
Synonyms: embryonic organogenesis
Parent terms: is a animal organ development; part of embryo development
Child terms with annotated genes: embryonic placenta development (13); notochord development (4); embryonic camera-type eye development (11); embryonic heart tube development (28); embryonic hemopoiesis (10); embryonic organ morphogenesis (97); embryonic digestive tract development (14); labyrinthine layer blood vessel development (3); embryonic lung development (1); embryonic liver development (1); embryonic brain development (11)
